extracellular exosome (part 3 of 6)
Homo sapiens, Gene Ontology annotations

A vesicle that is released into the extracellular region by fusion of the limiting endosomal membrane of a multivesicular body with the plasma membrane. Extracellular exosomes, also simply called exosomes, have a diameter of about 40-100 nm.

Identifier: GO:0070062
Synonyms: exosome; extracellular vesicular exosome
Parent terms: is a extracellular vesicle
Aspect: cellular component
Evidence codes: HDA high-throughput direct assay; IBA biological aspect of ancestor; IDA direct assay; IEA electronic annotation; IPI physical interaction; ISS sequence or structural similarity; TAS traceable author statement

Genes annotated directly, continued:
- HNRNPA2B1: located in, IDA PMID:24356509; TAS
- STX7: located in, HDA (part of basophil cell of pars distalis of adenohypophysis) PMID:20458337
- VPS4B: located in, HDA (part of urine) PMID:19056867; HDA PMID:23533145
- MIRLET7B (microRNA let-7b): located in, IDA (part of pericardial fluid; part of blood plasma) PMID:28159509; IDA (produced by macrophage) PMID:31926946
- ALCAM: located in, HDA (part of urine) PMID:19056867; HDA (part of basophil cell of pars distalis of adenohypophysis) PMID:20458337
- PSMA5: located in, HDA (part of urine) PMID:19056867; HDA (part of basophil cell of pars distalis of adenohypophysis) PMID:20458337
- AKR1C3: located in, HDA PMID:23533145
- CAPN2 (calpain 2): located in, HDA (part of urine) PMID:19056867; HDA (part of parotid gland) PMID:19199708
- C5orf46: located in, HDA (part of parotid gland) PMID:19199708
- PLOD1: located in, HDA (part of urine) PMID:19056867
- HTRA1: located in, HDA (part of parotid gland) PMID:19199708
- AGT: located in, HDA PMID:23533145
- MYO1E: located in, HDA (part of basophil cell of pars distalis of adenohypophysis) PMID:20458337
- C8B: located in, HDA PMID:23533145
- HEBP1: located in, HDA (part of urine) PMID:19056867
- LIN7A: located in, HDA (part of basophil cell of pars distalis of adenohypophysis) PMID:20458337
- SLC5A1: located in, HDA (part of urine) PMID:19056867
- XPNPEP2: located in, HDA (part of urine) PMID:19056867; IDA (part of urine) PMID:21082674
- PTPRF: located in, HDA (part of parotid gland) PMID:19199708
- PLXNA1: located in, HDA (part of basophil cell of pars distalis of adenohypophysis) PMID:20458337
- TWF2 (twinfilin actin binding protein 2): located in, HDA (part of parotid gland) PMID:19199708
- GLUL: located in, HDA (part of urine) PMID:19056867
- PARK7: located in, HDA (part of urine) PMID:19056867; HDA (part of parotid gland) PMID:19199708; HDA (part of basophil cell of pars distalis of adenohypophysis) PMID:20458337; HDA PMID:23533145
- COL15A1: located in, HDA (part of urine) PMID:19056867; HDA PMID:23533145
- LAMP2: located in, IDA (part of blood) PMID:15908444; HDA (part of urine) PMID:19056867; HDA PMID:23533145
- FLOT1: located in, HDA (part of urine) PMID:19056867; HDA PMID:20458337; HDA (part of basophil cell of pars distalis of adenohypophysis) PMID:20458337; HDA PMID:23533145
- RPS16: located in, HDA (part of basophil cell of pars distalis of adenohypophysis) PMID:20458337
- PTPN13: located in, HDA (part of urine) PMID:19056867
- CST4: located in, HDA (part of parotid gland) PMID:19199708
- BDH2: located in, HDA (part of urine) PMID:19056867; HDA PMID:23533145
- EIF4A1: located in, HDA PMID:20458337; HDA (part of basophil cell of pars distalis of adenohypophysis) PMID:20458337
- SLC12A3: located in, HDA (part of urine) PMID:19056867; IDA (part of urine) PMID:21082674; HDA PMID:23533145
- GAL3ST4: located in, HDA (part of parotid gland) PMID:19199708
- PLOD3: located in, HDA (part of urine) PMID:19056867; HDA (part of parotid gland) PMID:19199708
- AHCYL1: located in, HDA (part of basophil cell of pars distalis of adenohypophysis) PMID:20458337
- LSP1: located in, HDA (part of basophil cell of pars distalis of adenohypophysis) PMID:20458337
- APOH: located in, HDA PMID:23533145
- MIR16-1: located in, IDA (produced by peripheral blood mononuclear cell; produced by pericyte) PMID:23233752; IDA (part of pericardial fluid) PMID:28159509
- MMRN2: located in, HDA (part of urine) PMID:19056867; HDA PMID:23533145
- MIR23A: located in, IDA (part of pericardial fluid) PMID:28159509; IDA (produced by macrophage) PMID:31926946
- GGCT: located in, HDA (part of urine) PMID:19056867
- RAB6A: located in, HDA (part of basophil cell of pars distalis of adenohypophysis) PMID:20458337
- CTSZ: located in, HDA PMID:23533145
- CEP250: located in, HDA (part of urine) PMID:19056867
- CTNS: located in, HDA (part of urine) PMID:19056867
- LAT2: located in, HDA (part of basophil cell of pars distalis of adenohypophysis) PMID:20458337
- SSBP1: located in, HDA (part of basophil cell of pars distalis of adenohypophysis) PMID:20458337
- PGLS: located in, HDA (part of urine) PMID:19056867; HDA PMID:23533145
- EFEMP1: located in, HDA PMID:23533145
- MINPP1: located in, HDA PMID:23533145
- GUCA2B: located in, HDA PMID:23533145
- DIP2B: located in, HDA (part of basophil cell of pars distalis of adenohypophysis) PMID:20458337
- NEDD4: located in, HDA PMID:23533145
- ACTR3C: located in, HDA PMID:23533145
- CAP1: located in, HDA (part of urine) PMID:19056867; HDA (part of parotid gland) PMID:19199708; HDA (part of basophil cell of pars distalis of adenohypophysis) PMID:20458337; HDA PMID:23533145
- CHCHD3: located in, HDA (part of urine) PMID:19056867
- PGAM4: located in, HDA PMID:23533145
- RIDA (reactive intermediate imine deaminase A): located in, HDA (part of urine) PMID:19056867; HDA (part of basophil cell of pars distalis of adenohypophysis) PMID:20458337
- CLTRN: located in, HDA (part of urine) PMID:19056867
- HGS: located in, HDA (part of urine) PMID:19056867
- RPS29: located in, HDA (part of basophil cell of pars distalis of adenohypophysis) PMID:20458337
- HLA-C (major histocompatibility complex, class I, C): located in, HDA (part of basophil cell of pars distalis of adenohypophysis) PMID:20458337
- MIR642B: located in, IDA (produced by macrophage) PMID:31926946
- CEACAM8: located in, HDA PMID:23533145
- TXNDC17: located in, HDA (part of urine) PMID:19056867; HDA PMID:23533145
- CD79B: located in, HDA (part of basophil cell of pars distalis of adenohypophysis) PMID:20458337
- CLIC5 (CLIC family member 5): located in, HDA (part of urine) PMID:19056867
- PEX1: located in, HDA (part of neural stem cell) PMID:18570454
- RPS3A: located in, HDA (part of basophil cell of pars distalis of adenohypophysis) PMID:20458337
- HPRT1: located in, HDA PMID:20458337; HDA (part of basophil cell of pars distalis of adenohypophysis) PMID:20458337
- AOC1: located in, IDA (part of urine) PMID:21082674; HDA PMID:23533145
- ACE: located in, IDA (part of urine) PMID:15326289; HDA (part of urine) PMID:19056867; IDA (part of urine) PMID:21082674; HDA PMID:23533145
- PABPC1L: located in, HDA PMID:23533145
- KRT31: located in, HDA PMID:23533145
- ALDOA: located in, HDA (produced by B cell) PMID:12519789; IDA PMID:17641064; HDA (part of urine) PMID:19056867; HDA (part of parotid gland) PMID:19199708; 2 more
- CD22 (CD22 molecule): located in, HDA (part of basophil cell of pars distalis of adenohypophysis) PMID:20458337
- DARS1: located in, HDA (part of basophil cell of pars distalis of adenohypophysis) PMID:20458337
- H2AC14: located in, HDA PMID:20458337; HDA (part of basophil cell of pars distalis of adenohypophysis) PMID:20458337; HDA PMID:23533145
- CA1: located in, HDA PMID:23533145
- FAH: located in, HDA (part of urine) PMID:19056867; HDA PMID:23533145
- AMY1C: located in, HDA (part of parotid gland) PMID:19199708; HDA PMID:23533145
- VPS25: located in, HDA (part of urine) PMID:19056867; HDA PMID:23533145
- SCNN1G: located in, IDA (part of urine) PMID:15326289
- CPNE7: located in, HDA PMID:23533145
- YBX1: located in, HDA (part of basophil cell of pars distalis of adenohypophysis) PMID:20458337; IDA PMID:27559612; IDA PMID:28341602
- MYO6: located in, HDA (part of urine) PMID:19056867
- MIR21: located in, IDA (part of pericardial fluid) PMID:28159509; IDA (produced by macrophage) PMID:31926946
- OGN: located in, HDA PMID:23533145
- VAMP8: located in, HDA (part of urine) PMID:19056867; HDA (part of basophil cell of pars distalis of adenohypophysis) PMID:20458337
- BCAM: located in, HDA (part of urine) PMID:19056867
- GGT1: located in, HDA PMID:20458337; HDA (part of basophil cell of pars distalis of adenohypophysis) PMID:20458337; HDA PMID:23533145
- ACE2: located in, HDA (part of urine) PMID:19056867; HDA PMID:23533145
- GDF15: located in, HDA PMID:23533145
- RPS19: located in, HDA (part of basophil cell of pars distalis of adenohypophysis) PMID:20458337
- NAPG: located in, HDA (part of neural stem cell) PMID:18570454; HDA (part of urine) PMID:19056867
- PPP1CA (protein phosphatase 1 catalytic subunit alpha): located in, HDA (part of basophil cell of pars distalis of adenohypophysis) PMID:20458337
- ARHGDIA: located in, HDA (part of urine) PMID:19056867; HDA PMID:20458337; HDA (part of basophil cell of pars distalis of adenohypophysis) PMID:20458337; HDA PMID:23533145
- NHERF1: located in, HDA (part of urine) PMID:19056867; HDA (part of parotid gland) PMID:19199708; HDA (part of basophil cell of pars distalis of adenohypophysis) PMID:20458337; HDA PMID:23533145
- NAAA: located in, HDA PMID:23533145
- CTH: located in, HDA (part of urine) PMID:19056867
- FGL2: located in, HDA (part of urine) PMID:19056867; HDA PMID:23533145
- DNPH1: located in, HDA (part of urine) PMID:19056867; HDA PMID:23533145
- GOT2: located in, HDA (part of basophil cell of pars distalis of adenohypophysis) PMID:20458337; HDA PMID:23533145
- PCNA: located in, HDA (part of basophil cell of pars distalis of adenohypophysis) PMID:20458337
- ADCY1: located in, HDA (part of urine) PMID:19056867
- VPS4A (vacuolar protein sorting 4 homolog A): located in, HDA (part of parotid gland) PMID:19199708; HDA PMID:23533145
- GFRA1 (GDNF family receptor alpha 1): located in, HDA (part of urine) PMID:19056867
- EMILIN1: located in, HDA (part of trabecular meshwork cell) PMID:21362503
- GNAL: located in, HDA PMID:23533145
- TUBB8B: located in, HDA PMID:23533145
- ATG4D: located in, IDA (produced by macrophage) PMID:31926946
- EEF1A1P5: located in, HDA (part of basophil cell of pars distalis of adenohypophysis) PMID:20458337
- ABCB4: located in, HDA PMID:23533145
- CP: located in, HDA (part of urine) PMID:19056867; HDA PMID:23533145
- SERPINA10: located in, HDA PMID:23533145
- VPS37C: located in, HDA (part of urine) PMID:19056867; HDA PMID:23533145
- TXNRD1: located in, HDA (part of neural stem cell) PMID:18570454
- CTDSPL: located in, HDA (part of urine) PMID:19056867
- SEC14L2 (SEC14 like lipid binding 2): located in, HDA PMID:23533145
- DNASE1: located in, HDA PMID:23533145
- TNIK: located in, HDA (part of basophil cell of pars distalis of adenohypophysis) PMID:20458337
- BSG: located in, HDA (part of basophil cell of pars distalis of adenohypophysis) PMID:20458337
- RPL11: located in, HDA (part of basophil cell of pars distalis of adenohypophysis) PMID:20458337
- NEB: located in, HDA (part of urine) PMID:19056867
- PACSIN3: located in, HDA (part of urine) PMID:19056867; HDA PMID:23533145
- MIR22: located in, IDA (part of pericardial fluid) PMID:28159509; IDA (produced by macrophage) PMID:31926946
- CPN2: located in, HDA PMID:23533145
- BST1: located in, HDA PMID:23533145
- RPL26: located in, HDA (part of basophil cell of pars distalis of adenohypophysis) PMID:20458337
- MIR6126: located in, IDA (produced by macrophage) PMID:31926946
- CPVL (carboxypeptidase vitellogenic like): located in, HDA (part of urine) PMID:19056867; HDA PMID:23533145
- DNM1: located in, HDA PMID:23533145
- CNP: located in, HDA (part of urine) PMID:19056867; HDA (part of parotid gland) PMID:19199708; HDA PMID:23533145
- TUBB3: located in, HDA PMID:23533145
- TXNDC8: located in, HDA (part of urine) PMID:19056867
- MXRA8: located in, HDA (part of urine) PMID:19056867; HDA PMID:23533145
- GET3: located in, HDA (part of urine) PMID:19056867
- SFN: located in, HDA (part of urine) PMID:19056867; HDA PMID:23533145
- ORM1: located in, HDA PMID:23533145
- C2: located in, HDA PMID:23533145
- PIK3C2A: located in, HDA (part of urine) PMID:19056867
- CLTCL1: located in, HDA PMID:23533145
- UGP2: located in, HDA (part of urine) PMID:19056867; HDA (part of basophil cell of pars distalis of adenohypophysis) PMID:20458337; HDA PMID:23533145
- LIFR: located in, HDA PMID:23533145
- UFC1 (ubiquitin-fold modifier conjugating enzyme 1): located in, HDA (part of urine) PMID:19056867
- HPD: located in, HDA (part of urine) PMID:19056867
- GNG2: located in, HDA PMID:20458337; HDA (part of basophil cell of pars distalis of adenohypophysis) PMID:20458337
- STEAP4 (STEAP4 metalloreductase): located in, HDA PMID:23533145
- NPHS2: located in, HDA (part of urine) PMID:19056867; HDA PMID:23533145
- NUCLEOLIN: located in, HDA (part of basophil cell of pars distalis of adenohypophysis) PMID:20458337
- CRB2: located in, HDA (part of urine) PMID:19056867; HDA PMID:23533145
- MIR6125: located in, IDA (produced by macrophage) PMID:31926946
- CYRIB: located in, HDA (part of urine) PMID:19056867; HDA PMID:20458337; HDA (part of basophil cell of pars distalis of adenohypophysis) PMID:20458337
- IGHA2: located in, HDA PMID:23533145
- CA6: located in, HDA (part of parotid gland) PMID:19199708
- RAPGEF3: located in, HDA (part of urine) PMID:19056867
- PROM2: located in, HDA (part of urine) PMID:19056867; HDA (part of parotid gland) PMID:19199708; HDA PMID:23533145
- RAB14: located in, HDA (part of urine) PMID:19056867; HDA (part of basophil cell of pars distalis of adenohypophysis) PMID:20458337
- FLOT2: located in, HDA (part of urine) PMID:19056867; HDA PMID:20458337; HDA (part of basophil cell of pars distalis of adenohypophysis) PMID:20458337; HDA PMID:23533145
- PSMB2: located in, HDA (part of urine) PMID:19056867; HDA (part of basophil cell of pars distalis of adenohypophysis) PMID:20458337; HDA PMID:23533145
- KRT19: located in, HDA (part of parotid gland) PMID:19199708
- SQSTM1: located in, HDA (part of urine) PMID:19056867
- MIR143: located in, IDA (produced by smooth muscle cell of the pulmonary artery) PMID:26311719
- RHOC: located in, HDA (part of urine) PMID:19056867; HDA (part of parotid gland) PMID:19199708
- CHST14: located in, HDA (part of parotid gland) PMID:19199708
- LTBP2: located in, HDA (part of trabecular meshwork cell) PMID:21362503; HDA PMID:23533145
- SDF4: located in, HDA (part of parotid gland) PMID:19199708
- RPS11: located in, HDA (part of urine) PMID:19056867
- GGT6: located in, HDA PMID:23533145
- MEST: located in, HDA (part of parotid gland) PMID:19199708
- SLC6A19: located in, HDA (part of urine) PMID:19056867
- HUWE1: located in, HDA (part of urine) PMID:19056867
- PDZK1IP1: located in, HDA (part of urine) PMID:19056867
- DNM2: located in, HDA (part of urine) PMID:19056867; HDA PMID:23533145
- FCGBP (Fc gamma binding protein): located in, HDA (part of urine) PMID:19056867; HDA PMID:23533145
- FKBP4: located in, HDA (part of urine) PMID:19056867; HDA PMID:20458337; HDA (part of basophil cell of pars distalis of adenohypophysis) PMID:20458337
- RAB13: located in, HDA (part of urine) PMID:19056867
- FBL: located in, HDA (part of urine) PMID:19056867
- FXYD2: located in, HDA (part of urine) PMID:19056867
- FERMT3: located in, HDA (part of basophil cell of pars distalis of adenohypophysis) PMID:20458337
- MINK1: located in, HDA (part of urine) PMID:19056867
- CAMK4 (calcium/calmodulin dependent protein kinase IV): located in, HDA (part of urine) PMID:19056867
- CNKSR2 (connector enhancer of kinase suppressor of Ras 2): located in, HDA (part of urine) PMID:19056867
- PABPC1L2A: located in, HDA PMID:23533145
- DPYS: located in, HDA (part of urine) PMID:19056867
- F12: located in, HDA PMID:23533145
- JADE2: located in, HDA (part of urine) PMID:19056867
- BHMT2: located in, HDA (part of urine) PMID:19056867; HDA PMID:23533145
- TUBA4A: located in, HDA (part of parotid gland) PMID:19199708; HDA (part of basophil cell of pars distalis of adenohypophysis) PMID:20458337
- FABP4: located in, HDA PMID:23533145
- RPS8: located in, HDA (part of basophil cell of pars distalis of adenohypophysis) PMID:20458337
- TGFBI: located in, HDA (part of parotid gland) PMID:19199708; HDA (part of trabecular meshwork cell) PMID:21362503
- PRKAR2B: located in, HDA PMID:23533145
- TTN (titin): located in, HDA (part of urine) PMID:19056867
- LAMC1: located in, HDA (part of urine) PMID:19056867; HDA (part of parotid gland) PMID:19199708; HDA (part of trabecular meshwork cell) PMID:21362503; HDA PMID:23533145
- IGHD: located in, HDA PMID:23533145
- CST6 (cystatin E/M): located in, HDA PMID:23533145
- EPCAM: located in, HDA (produced by intestinal epithelial cell) PMID:11487543; HDA (part of urine) PMID:19056867
- F9: located in, HDA PMID:23533145
- CFAP70: located in, HDA (part of urine) PMID:19056867
- GUSB: located in, HDA (part of urine) PMID:19056867; HDA PMID:23533145
- MEP1A: located in, HDA (produced by intestinal epithelial cell) PMID:11487543
- SLC5A8: located in, HDA (part of urine) PMID:19056867; HDA PMID:23533145
- AP2M1: located in, HDA (part of urine) PMID:19056867
- MIR29A: located in, IDA (part of pericardial fluid) PMID:28159509
- CAPZA2: located in, HDA (part of urine) PMID:19056867; HDA (part of basophil cell of pars distalis of adenohypophysis) PMID:20458337; HDA PMID:23533145
- AKR7L: located in, HDA PMID:23533145
- ATP6V1B1: located in, HDA (part of urine) PMID:19056867; HDA (part of parotid gland) PMID:19199708; HDA PMID:23533145
- AMY2B: located in, HDA PMID:23533145
- BTD: located in, HDA PMID:23533145
- ABHD8: located in, HDA (part of neural stem cell) PMID:18570454
- FCER2: located in, HDA PMID:20458337; HDA (part of basophil cell of pars distalis of adenohypophysis) PMID:20458337
- SEC14L3: located in, HDA PMID:23533145
- MYH10: located in, HDA PMID:23533145
- UBE2N: located in, HDA (part of basophil cell of pars distalis of adenohypophysis) PMID:20458337; HDA PMID:23533145
- CPNE9: located in, HDA PMID:23533145
- ADGRG1: located in, HDA PMID:23533145
- TECTA: located in, HDA (part of urine) PMID:19056867
- RFC1: located in, HDA (part of urine) PMID:19056867
- ARF5 (ARF GTPase 5): located in, HDA PMID:23533145
- ARF4: located in, HDA (part of basophil cell of pars distalis of adenohypophysis) PMID:20458337
- UPK1B: located in, HDA (part of urine) PMID:19056867
- PSMB1 (proteasome 20S subunit beta 1): located in, HDA (part of urine) PMID:19056867; HDA (part of basophil cell of pars distalis of adenohypophysis) PMID:20458337
- VMO1: located in, HDA (part of urine) PMID:19056867; HDA PMID:23533145
- H2BC21 (H2B clustered histone 21): located in, HDA (part of parotid gland) PMID:19199708
- GFUS: located in, HDA (part of urine) PMID:19056867
- INSR: located in, HDA PMID:20458337; HDA (part of basophil cell of pars distalis of adenohypophysis) PMID:20458337
- RNF11: located in, HDA (part of urine) PMID:19056867
- MYL6: located in, HDA (part of basophil cell of pars distalis of adenohypophysis) PMID:20458337; HDA PMID:23533145
- PSMB8: located in, HDA (part of basophil cell of pars distalis of adenohypophysis) PMID:20458337
- MIR7847: located in, IDA (produced by macrophage) PMID:31926946
- VAT1: located in, HDA (part of urine) PMID:19056867; HDA (part of parotid gland) PMID:19199708; HDA PMID:23533145
- PACSIN2: located in, HDA (part of urine) PMID:19056867
- LSR (lipolysis stimulated lipoprotein receptor): located in, HDA (part of parotid gland) PMID:19199708; HDA (part of basophil cell of pars distalis of adenohypophysis) PMID:20458337
- KRT76: located in, HDA PMID:23533145
- TOM1 (target of myb1 membrane trafficking protein): located in, HDA (part of urine) PMID:19056867; HDA PMID:23533145
- ADAM15: located in, IDA (part of macrophage) PMID:22505472
- SCRN2: located in, HDA (part of urine) PMID:19056867
- ARL8A: located in, HDA (part of urine) PMID:19056867
- POTEKP: located in, HDA PMID:23533145
- DPEP1: located in, HDA (produced by intestinal epithelial cell) PMID:11487543; HDA (part of urine) PMID:19056867; HDA PMID:23533145
- SYT7: located in, HDA PMID:23533145
- APCS: located in, HDA (part of urine) PMID:19056867; HDA PMID:23533145
- TOMM70: located in, HDA (part of neural stem cell) PMID:18570454
- CD40: located in, HDA (part of basophil cell of pars distalis of adenohypophysis) PMID:20458337
- YES1: located in, HDA (part of parotid gland) PMID:19199708
- PGK1: located in, HDA (produced by intestinal epithelial cell) PMID:11487543; HDA (part of parotid gland) PMID:19199708; HDA (part of basophil cell of pars distalis of adenohypophysis) PMID:20458337; HDA PMID:23533145
- ELAPOR1: located in, HDA (part of parotid gland) PMID:19199708
- IGHM: located in, HDA (part of parotid gland) PMID:19199708; HDA PMID:23533145
- ATP6V1C2: located in, HDA (part of urine) PMID:19056867
- ITGAL: located in, HDA PMID:20458337; HDA (part of basophil cell of pars distalis of adenohypophysis) PMID:20458337
- SERINC5: located in, HDA (part of urine) PMID:19056867
- MACROH2A2: located in, HDA PMID:23533145
- POTEI: located in, HDA PMID:23533145
- BPIFA2: located in, HDA (part of parotid gland) PMID:19199708
- MTCL2: located in, HDA (part of urine) PMID:19056867
- MUC16: located in, HDA (part of parotid gland) PMID:19199708
- SHMT2: located in, HDA (part of urine) PMID:19056867; HDA PMID:20458337; HDA (part of basophil cell of pars distalis of adenohypophysis) PMID:20458337
- EXT2: located in, HDA (part of parotid gland) PMID:19199708
- MTAP: located in, HDA (part of urine) PMID:19056867
- H2AC20: located in, HDA PMID:20458337; HDA (part of basophil cell of pars distalis of adenohypophysis) PMID:20458337; HDA PMID:23533145
- GP5: located in, HDA PMID:23533145
- MIR6869: located in, IDA (produced by macrophage) PMID:31926946
- GDF2: located in, HDA (part of urine) PMID:19056867
- SLC1A1: located in, HDA (part of urine) PMID:19056867
- PPT2: located in, HDA PMID:23533145
- RPL28: located in, HDA (part of basophil cell of pars distalis of adenohypophysis) PMID:20458337
- COBLL1: located in, HDA (part of urine) PMID:19056867
- FETUB: located in, HDA PMID:23533145
- UBAC1 (UBA domain containing 1): located in, HDA (part of urine) PMID:19056867
- FUZ: located in, HDA (part of urine) PMID:19056867
- CD47: is active in, IBA
- GDI2: located in, HDA (part of urine) PMID:19056867; HDA PMID:23533145
- PGA3: located in, HDA PMID:23533145
- SPTAN1: located in, HDA (part of basophil cell of pars distalis of adenohypophysis) PMID:20458337
- MYOC: located in, HDA (part of trabecular meshwork cell) PMID:21362503; HDA PMID:23533145
- SLC39A5: located in, HDA (part of urine) PMID:19056867
- PKD1: located in, IDA (part of urine) PMID:15326289; HDA (part of urine) PMID:19056867; IDA PMID:37681898
- S100A11: located in, HDA (part of parotid gland) PMID:19199708; HDA PMID:23533145
- IDE: located in, ISS (produced by microglial cell)
- H2AC11: located in, HDA PMID:20458337; HDA (part of basophil cell of pars distalis of adenohypophysis) PMID:20458337; HDA PMID:23533145
- MS4A1: located in, HDA (part of basophil cell of pars distalis of adenohypophysis) PMID:20458337
- TXNDC16: located in, HDA (part of parotid gland) PMID:19199708
- RPS18: located in, HDA (part of urine) PMID:19056867; HDA (part of basophil cell of pars distalis of adenohypophysis) PMID:20458337
- DOP1B: located in, HDA (part of urine) PMID:19056867; HDA (part of parotid gland) PMID:19199708; HDA PMID:23533145
- GNA13: located in, HDA PMID:20458337; HDA (part of basophil cell of pars distalis of adenohypophysis) PMID:20458337; HDA PMID:23533145
- ENPP4: located in, HDA (part of urine) PMID:19056867
- CREB5: located in, HDA (part of urine) PMID:19056867
- SBSN: located in, HDA (part of parotid gland) PMID:19199708
- CD9: located in, IDA (part of urine) PMID:15326289; IDA (part of blood) PMID:15908444; HDA (part of urine) PMID:19056867; HDA (part of parotid gland) PMID:19199708; 2 more
- KRT25: located in, HDA PMID:23533145
- C3: located in, HDA (part of trabecular meshwork cell) PMID:21362503; HDA PMID:23533145
- PRSS23: located in, HDA (part of parotid gland) PMID:19199708
- SPPL2A: located in, HDA PMID:23533145
- SLC16A1: located in, HDA (part of basophil cell of pars distalis of adenohypophysis) PMID:20458337
- SERPIND1: located in, HDA PMID:23533145
- NCSTN: located in, HDA (part of urine) PMID:19056867; HDA (part of basophil cell of pars distalis of adenohypophysis) PMID:20458337
- A1BG: located in, HDA (part of urine) PMID:19056867; HDA PMID:23533145
- KRT27: located in, HDA PMID:23533145
- SERPINF2: located in, HDA PMID:23533145
- CD74: located in, HDA PMID:20458337; HDA (part of basophil cell of pars distalis of adenohypophysis) PMID:20458337
- TAB3: located in, HDA (part of neural stem cell) PMID:18570454
- DNAJC13: located in, HDA (part of urine) PMID:19056867
- PCBP1: located in, HDA (part of urine) PMID:19056867; HDA (part of basophil cell of pars distalis of adenohypophysis) PMID:20458337; HDA PMID:23533145
- PEPD: located in, HDA (part of urine) PMID:19056867; HDA PMID:23533145
- SCARB1: located in, HDA (part of basophil cell of pars distalis of adenohypophysis) PMID:20458337
- MIR1290: located in, IDA (produced by macrophage) PMID:31926946
- MIR122: located in, IDA (part of pericardial fluid; part of blood plasma) PMID:28159509
- HSPA7: located in, HDA PMID:23533145
- DNHD1: located in, HDA (part of urine) PMID:19056867
- GLOD4: located in, HDA PMID:23533145
- MYH9: located in, HDA (part of urine) PMID:19056867; HDA (part of parotid gland) PMID:19199708; HDA (part of basophil cell of pars distalis of adenohypophysis) PMID:20458337; HDA (part of trabecular meshwork cell) PMID:21362503; 1 more
- APOD: located in, HDA (part of urine) PMID:19056867; HDA PMID:23533145
- IDUA: located in, HDA PMID:23533145
- ATP6V0A4: located in, HDA (part of urine) PMID:19056867; HDA (part of parotid gland) PMID:19199708
- KNG1: located in, HDA (part of urine) PMID:19056867; HDA PMID:23533145
- LCN2: located in, HDA (part of urine) PMID:19056867; HDA PMID:23533145
- CILP2: located in, HDA PMID:23533145
- DHX36: located in, HDA (part of neural stem cell) PMID:18570454
- MIR423: located in, IDA (produced by macrophage) PMID:31926946
- ITGA1 (integrin subunit alpha 1): located in, HDA (part of urine) PMID:19056867
- CAND1: located in, HDA (part of urine) PMID:19056867; HDA (part of basophil cell of pars distalis of adenohypophysis) PMID:20458337; HDA PMID:23533145
- GNB3: located in, HDA PMID:23533145
- BBOX1: located in, HDA (part of urine) PMID:19056867
- CANX: located in, HDA PMID:23533145
- GSS (glutathione synthetase): located in, HDA (part of urine) PMID:19056867; HDA PMID:23533145
- MIR6819: located in, IDA (produced by macrophage) PMID:31926946
- APLP2: located in, HDA (part of parotid gland) PMID:19199708
- CRISPLD1: located in, HDA (part of parotid gland) PMID:19199708; HDA PMID:23533145
- RAB11A: located in, IDA (part of urine) PMID:15326289; HDA PMID:23533145
- H2BC5: located in, HDA PMID:20458337; HDA (part of basophil cell of pars distalis of adenohypophysis) PMID:20458337
- TTC38: located in, HDA PMID:23533145
- STK10: located in, HDA (part of basophil cell of pars distalis of adenohypophysis) PMID:20458337
- SMPD1: located in, HDA PMID:23533145
- TMPRSS2: located in, HDA (part of urine) PMID:19056867; HDA (part of parotid gland) PMID:19199708; HDA PMID:23533145
- TUBB2A: located in, HDA (part of urine) PMID:19056867
- DEFA1: located in, HDA (part of parotid gland) PMID:19199708; HDA PMID:23533145
- QSOX1: located in, IDA (part of urine) PMID:21082674; HDA PMID:23533145
- PDCD10: located in, HDA (part of urine) PMID:19056867; HDA (part of basophil cell of pars distalis of adenohypophysis) PMID:20458337; HDA PMID:23533145
- KIF3A: located in, HDA (part of urine) PMID:19056867
- TMEM38A: located in, HDA (part of urine) PMID:19056867
- IST1: located in, HDA (part of urine) PMID:19056867; HDA (part of parotid gland) PMID:19199708; HDA PMID:20458337; HDA (part of basophil cell of pars distalis of adenohypophysis) PMID:20458337; 2 more
- KRT3: located in, HDA PMID:23533145
- TPP1: located in, HDA (part of urine) PMID:19056867; HDA PMID:23533145
- HRG: located in, HDA (part of urine) PMID:19056867; HDA PMID:23533145
- ITGB8: located in, HDA (part of urine) PMID:19056867
- MIR338: located in, HDA (part of blood plasma) PMID:30871575
- DNAJB9: located in, HDA (part of parotid gland) PMID:19199708
- DNAJB1: located in, HDA (part of urine) PMID:19056867
- ARPC3: located in, HDA (part of urine) PMID:19056867; HDA (part of basophil cell of pars distalis of adenohypophysis) PMID:20458337; HDA PMID:23533145
- VCP: located in, HDA (part of urine) PMID:19056867; HDA (part of basophil cell of pars distalis of adenohypophysis) PMID:20458337; HDA PMID:23533145
- SLC38A1: located in, HDA (part of basophil cell of pars distalis of adenohypophysis) PMID:20458337
- CDK5RAP2: located in, HDA (part of urine) PMID:19056867
- SERPINA4: located in, HDA (part of urine) PMID:19056867; HDA PMID:23533145
- MME: located in, HDA (part of urine) PMID:19056867; HDA PMID:23533145
- CPD: located in, HDA (part of parotid gland) PMID:19199708
- CLIC3: located in, HDA (part of urine) PMID:19056867
- PRRC2A: located in, HDA (part of urine) PMID:19056867
- RAB2B: located in, HDA PMID:23533145
- SERPINA5 (serpin family A member 5): located in, HDA (part of urine) PMID:19056867; IDA (part of urine) PMID:21557262; HDA PMID:23533145
- GNAI2: located in, HDA (produced by B cell) PMID:12519789; HDA (part of urine) PMID:19056867; HDA (part of parotid gland) PMID:19199708; HDA PMID:20458337; 1 more
- HPX: located in, HDA (part of urine) PMID:19056867; HDA PMID:23533145
- YWHAH: located in, HDA (part of urine) PMID:19056867; HDA (part of parotid gland) PMID:19199708; HDA (part of basophil cell of pars distalis of adenohypophysis) PMID:20458337
- AZGP1: located in, HDA (part of parotid gland) PMID:19199708; HDA PMID:23533145
- ARF3: located in, HDA (part of basophil cell of pars distalis of adenohypophysis) PMID:20458337; HDA PMID:23533145
- RPL5: located in, HDA (part of basophil cell of pars distalis of adenohypophysis) PMID:20458337
- SMS: located in, HDA PMID:23533145
- ACAT2: located in, HDA PMID:23533145
- HDHD2: located in, HDA (part of urine) PMID:19056867; HDA PMID:23533145
- C6: located in, HDA PMID:23533145
- ATP8A1: located in, HDA PMID:23533145
- ACO1: located in, HDA (part of urine) PMID:19056867; HDA PMID:23533145
- MOB1A: located in, HDA (part of basophil cell of pars distalis of adenohypophysis) PMID:20458337
- SLC5A2: located in, HDA (part of urine) PMID:19056867
- RTN4RL1: located in, HDA PMID:23533145
